# superficial stratum of the Fc

Organism: Mus musculus (genes given as human orthologs)
Source: Harmonizome dataset Allen Brain Atlas Adult Mouse Brain Tissue Gene Expression Profiles
Set type: tissue
Association: gene-tissue associations by differential expression of gene across tissues
Measurement: gene expression by in situ hybridization

High expression (1482):
DOK2, RIBC2, KRT75, MR1, ARHGAP12, ACBD5, RNF217, FZD2, CACNA2D4, ZNRF4, BANF2, VMP1, ITLN1, SMIM3, MTHFD1, LEP, HNRNPL, CENPM, TMEM87B, SDCCAG8, SND1, CES5A, PUS10, ARPC2, MCF2,
TMOD3, GRM6, PPFIBP2, RAB11B, TTC21A, MCM7, CPT1A, NRG3, ZBTB20, C1S, KANSL1L, STC2, OSMR, MIF4GD, KLRD1, CUTC, SGK1, MMP14, REST, SLC15A3, POPDC1, ERN2, POLL, STAG2, KLF15,
CCNB3, ANPEP, HPD, ZNF507, CHCHD4, PLTP, AMPD1, PCED1B, PSMB8, ZMYND10, ARHGAP39, SDSL, CCDC25, MRGPRX3, XCL1, TST, BCL2A1, CISH, EPHA6, GPT2, ITGB2, ENTREP2, USP2, LMBRD1, SPCS1,
CUL4B, OR10W1, SLC39A7, VPREB3, BFSP2, PARP1, CFAP300, SS18, NDUFA1, PARP4, TSNAXIP1, RIN3, UCHL3, AKR7A2, OR5AR1, IL7, PLEKHG3, SAG, TGFB2, ZKSCAN5, TTC16, ADH1C, SEM1, PRSS50, SEPTIN9,
TUBAL3, DUS2, ID1, MRC1, NKG7, RPF1, ITGA7, EXT2, HEPACAM2, MYF5, SH3RF1, F10, DLG3, PHYH, EGLN3, TFCP2L1, HINT2, ERMAP, SERPINI2, CADM2, CD207, TLK1, PSD, ITGA1, IQGAP2,
RHPN1, ZSCAN30, KCNK15, ACY3, AICDA, GPR150, PDGFRB, PKD1L2, CEP85, FLNA, NUAK2, SMAD5, TMTC4, TMPRSS11A, ZBTB42, GGN, ARL15, THUMPD2, MRTFA, MTHFS, ECI1, SPINK8, KRT82, FZD10, ABRAXAS2,
HNRNPA2B1, CLEC7A, SLC22A6, COL8A1, KLRG1, IK, MARK2, NFATC3, RPP25L, CST5, BMP10, MORN1, E2F6, NCBP3, ROCK1, HSPH1, MRPL32, POLR3G, F11R, ACOT12, CRAMP1, CPED1, KLK12, ISG20, SSTR4,
FAM220A, VPS29, SYT14, ZNF18, CLIP1, ZBTB41, ARPC1A, CRELD1, INHBE, PABPC1, BATF, FAM124B, ABCC9, CBY1, STAR, NMU, CACNG8, CCDC13, CNN2, GGCX, LOC728637, MDM4, TCTN2, ACBD4, TMPRSS12,
FEZ1, PABPC1L, PPIG, AASS, ATP6V1G3, CHD1, COTL1, RNASET2, AMFR, SF3B2, SLC75A1, ARPC5, SPAST, DNAH2, SLC71A2, EYA1, TRIAP1, DCST1, FIBCD1, ARFGAP2, MUS81, FOXJ1, TRIM65, PIP5K1A, AHCYL2,
MBD2, MOB1B, CNST, PRLR, PDE1C, EPS8L2, NPM3, CDCA4, HMCES, AGPAT2, GOLM2, ALDH7A1, BTBD9, MUC15, HPN, ERICH6B, ADCY9, ALDH2, NTSR2, RILPL2, ZSCAN22, CD300LB, ATP6V0D2, SLC7A11, C3AR1,
IGSF5, RARRES2, GATA5, PRR9, ATP13A1, OSM, RPS14, ATF7, PHLDB2, UTP4, ZNF764, GDF9, C5orf15, CDH5, STK39, MMP2, MAP4K1, CST11, MTMR1, GALNT18, CD14, DNAI4, CLTRN, UBE2Z, NIPSNAP1,
CHLSN, CHAC1, HJV, GAS6, ZFYVE26, EGFLAM, SERPINF2, TBCD, NUP62, TICAM2, ELK4, MYCBPAP, GTSF1, LRATD2, JHY, OBP2B, C1orf56, FGF2, MIER1, DNAJC3, NUDT2, CLEC4G, CDK5R1, PFN1, PPP1R1A,
RNF114, ELK3, SDHC, CAMKK1, ELP1, CD9, GTPBP1, GUCY2D, CYB561D2, SLC16A2, PCDH9, DLG5, RPL15, CTRL, MED23, TRPM7, BEND7, OR52J3, THBS1, PLAT, OMP, TRMT11, TECRL, C1QTNF2, CLDN2,
SH2D1A, CPT1B, DAPP1, CD63, NAGPA, VPS35, NME7, SLITRK3, HVCN1, GRK4, ZNF689, CDADC1, KRT31, RIIAD1, LCTL, UGT2A1, RAPGEF5, HUNK, SCYL3, CTDSP1, CPNE3, TBC1D1, RAB8B, PFDN5, MYOC,
UBE2U, PITX1, MED21, GLYCTK, CELSR1, ABO, EFS, CD86, FBXL5, PLS1, INPPL1, ARL4A, TRIM9, FSCN3, EGFR, QRICH2, ZER1, MYO1E, DMTN, MYLK3, PDHA1, TIMM29, COLEC12, SPRY4, ITGA11,
ZIC3, KCNMB1, MANBA, F3, FERMT2, TIGD3, PYGM, CHID1, CLDN23, C9orf152, FSHR, MSX1, EFCAB11, ACBD3, DAPK1, DHX33, FFAR3, HCAR2, GGA1, DHX38, FAM234B, COLEC10, MED29, TAF12, EPAS1,
GPS1, ACTR3, PATZ1, HAAO, DNAH9, CAB39L, LZTR1, EDN1, COL8A2, OR1S1, LPCAT2, NEK3, COMMD8, FBXW11, FAH, DIS3L2, PIP5K1B, UBE2K, NLRC3, BCL11A, CLDN19, PADI2, DYNLL1, GNL1, POLH,
NOTCH3, ABCB10, PDZK1, BPTF, ZFP62, LRP1, MSS51, EIF3E, C9orf78, ART5, USF2, PARVA, LSS, DDO, CNFN, MAN1A1, LYRM2, ODF1, FABP3, ELAVL1, FADS2, OXCT1, RNF38, GRIN2A, JAK2,
CDC37, ZNF444, ELMO2, PACC1, DNAH6, MYOT, LRRC25, NLRP12, PHACTR2, LIPK, THAP11, RAMP2, KIFAP3, DPP7, CTSC, LVRN, NDUFS4, GPR161, PNKP, MOSMO, FRRS1L, DNALI1, TLK2, CFAP65, THPO,
HNRNPF, MAP4K5, HIKESHI, IRAG2, DUOXA2, SOSTDC1, GDPD3, ZNF449, SULF1, MNMIP1, TM9SF1, TAL2, PLAC8, TMED9, MASP2, BCL3, NEUROD6, ACVR1, PRDM9, SPP2, TRMT13, LOC102723545, EIF3G, LEFTY2, RAB17,
GCC1, DCLK1, DYNC1LI1, TG, EME1, METTL21A, SCN3B, BZW1, NXPH2, IL4I1, MAGEB18, CYP7B1, CHST15, DDIT3, RDH10, ARG2, CSGALNACT2, SLC9D1, PPY, DHDH, YES1, HOXA2, GSE1, LPXN, FBLIM1,
IGSF1, AGO3, OR3A3, EDDM3B, GNAQ, CANT1, MPST, PNP, LAMA5, F2R, HSPB8, WDR86, HSP90B1, CDK9, RAPSN, PPEF1, IGFBP4, YWHAB, PTGDS, LINS1, CDK7, ABCB11, RSPH14, EPB41L2, FCGR2A,
H2AC15, STAB1, HFE, SORT1, CALHM5, KRT81, KLHL28, EPHA7, AGMO, IFITM5, C10orf71, FER, STXBP5L, CCNG1, MINDY3, RBP3, LIPH, CLDN4, PTPN1, PCDHGA3, EFEMP1, FNDC3B, CLIC3, TP73, DDX46,
CHTF8, SLC25A20, COA8, GALNT17, CAMTA2, SRPX2, TC2N, FBXW7, TP53I13, SEMA6C, RAVER1, TAX1BP1, HSPA4, GPRIN2, OGDH, WLS, SCUBE3, TTC38, SLC36A2, CNOT8, SPATA25, SHISA6, COG4, LOC100505767, RRH,
CLPP, SS18L2, PROM2, ETF1, ANXA11, CTSA, WNT11, WFIKKN1, AFP, SH3BP4, FCSK, ARL6IP5, OR2V2, HTR4, PAPOLB, CDK8, PIGC, BGN, DCTN4, RCHY1, FILIP1, RIPPLY2, SSTR5, TTR, MCOLN2,
REEP3, APOA1, FOLR1, SERTM1, KREMEN1, CEP63, IQUB, MYO7A, KPNA4, ZDHHC2, FBXO5, OOEP, TOGARAM1, C11orf58, DEGS2, SMIM5, PLD2, NADK, HYAL4, STIM2, ZFTA, BLTP3B, PHF7, TMEM237, OSR1,
RBBP8, SLC35F2, COQ8A, CHAC2, NDUFAF7, TPT1, LASP1, PLPP2, P4HB, NUBP2, FBXO34, NFKB1, GTF3A, TMEM205, CMKLR2, TADA3, SHC4, ZMYM2, ARHGAP29, DSTN, NOTO, RDH16, PPFIA2, MYO3A, EMC2,
MS4A8, MEX3C, MTARC2, TAS2R13, CAVIN2, FUNDC1, BPIFB4, UBE2T, PDE6C, DKK1, MRPL57, ABHD14A, IL10, LGALS3BP, LOC728763, DOCK7, DYNC2LI1, SPRR3, FZD7, RB1, GLIS3, FCGR2B, MYL6, ASPM, ITGB8,
TKTL2, P2RX2, CSRP2, MED4, ALAS1, PIGG, SLC5A8, CDK2AP2, DDX3Y, ACE, AP5S1, CIMAP1D, CXorf65, ZHX1, ANO9, VSTM4, FANCB, CFAP58, TP53, XRN2, RBPMS2, SLC25A35, SPRED3, MAPK8IP3, HTR2B,
HOXB1, OSGEP, PRDM6, ACAP2, GPBP1, A4GALT, NALCN, DOCK6, TMEM258, DR1, RBP1, GCNT3, ORAI3, DDX42, SLC41A1, RNH1, VCF1, LUM, TES, GPX8, ABHD17C, IP6K2, LACTB2, GPA33, CFAP141,
KDM4D, CDC42BPG, WNT2, COL9A3, TXNIP, ARHGEF25, PGPEP1, CRYBG1, TM2D2, CLP1, ZEB2, SLC26A11, CSRP1, KMO, SLC22A13, MLF1, CLCN1, NMRK2, TOMM34, SLC66A1, ZSWIM2, GREM1, CTTNBP2NL, SNX31, LAPTM4A,
FKBP10, ZNF565, CCL25, SERPINF1, DNAJC5B, FRMD8, PCDH20, ALPK1, UGT2B7, EFNA2, HIVEP2, CD247, TLCD2, SARNP, DLC1, STXBP2, KLHL9, CALR3, LSM14B, NEMP1, LRIT2, PRELP, SORBS3, SAYSD1, CDH11,
RAPGEFL1, DNAAF3, SNX24, DENND2B, PNPLA1, TRIM27, ACTA2, CLDN1, FBLN5, CPNE2, EFTUD2, SLIT3, EIF3L, HPGD, NKAP, VANGL2, PRPS2, CSTF2T, ALPL, ZC3H7B, MS4A7, RPS2, LY9, SLAIN1, ATP8B1,
CAB39, CHTF18, LYZ, USF1, AK9, CIB1, SLC35D2, PKD1L1, DKK2, LMAN1L, PARP10, POP1, ST13, ITPRIPL1, MRGPRX4, EFHC1, CCDC90B, AFF3, COQ4, DAB1, DBN1, PKDREJ, B2M, RASSF9, APOF,
SENP6, IMP3, LAMB2, SEC14L1, NR2C2, F13A1, SULT6B1, BCOR, PNPLA5, SUCO, FBXO36, RNASEH1, SLC5A9, SERPINH1, FAM161A, SACK1C, UQCRC2, CDK5R2, JPH2, ABI1, STEAP2, ZNF569, OPLAH, CNIH4, PSME3IP1,
KCNG2, UGT2A2, BCAR3, CFAP52, STMND1, PRKX, TXNDC11, HPX, RIPOR1, MED13, SERBP1, FBRSL1, CCT6B, CDT1, CRNKL1, CALU, CELA1, LATS2, STRA13, SSC4D, ZC4H2, ALDH16A1, LRP6, MUSK, PDIA4,
TFPI2, PGLYRP3, SREBF1, KIRREL1, GJA5, KLK8, MYCL, LRRC30, SLC6A19, NDOR1, CNN3, DYRK2, PDE4DIP, CCDC178, MEOX2, SOX15, KHDRBS3, ORAI2, AMPD3, SRL, TAOK1, HOXB2, MTR, D2HGDH, CCDC14,
BRD9, RRAS2, MUC6, DHFR, TMEM150C, ADH5, ANKRD61, STK38, MSH5, PRSS58, CCR8, PRND, DOCK9, NT5C1B, NLRC5, H2BC4, C10orf53, HMG20A, HNRNPH3, TMEM97, KLK10, MAP3K21, RAD1, PYGL, PLXNA2,
ZNF22, LRCH2, TGS1, TMEM108, C12orf60, SLC16A4, SLC2A1, AHNAK, BICC1, PBXIP1, FAM149A, C12orf57, TSR3, DNAAF11, HDGFL2, TNR, SLC35G1, ARRDC2, PDLIM4, DTNBP1, TRIP6, FAM161B, NFIB, KBTBD4, SLC35F5,
ACAA2, B3GNT5, HSF2, SIPA1L3, SLC37A4, HSPA5, CFAP20DC, PI15, SLCO1A2, TBC1D9, LRRC69, EMX2, TJP1, OLA1, ARL5A, KIAA1191, AGR3, LOC646862, PDAP1, ZP3, ITGB5, FLCN, SUSD6, NDUFAF4, RTN4RL1,
LGR4, MMD, CD163, SPECC1L, EGLN2, PEX6, KRT13, VSIG10, KAZALD1, LCP1, LECT2, EXOC4, HINT3, CDX1, S1PR3, MRPS18C, CHRM3, PRRC2C, NFATC2IP, SENP3, TTC4, ING5, NPL, THBD, LTBR,
SEMA3B, SLC4A5, RIDA, VIM, ABHD6, CTSV, CYRIB, GPR179, RLN1, KCNJ3, TAFA5, CAPSL, KLHL21, ELF1, JADE3, ZFP82, PLEKHM3, CD5L, PLA2R1, SEMA3E, CTBP1, RAB11FIP3, SPATS2, CDC25B, CCDC180,
DOCK5, RHOA, ADAM12, STEAP3, CASS4, CIC, OSBPL3, OR4D6, MAGEB16, STRN3, YIPF3, C8B, UBXN1, ENG, ZNF462, MXRA8, LRIG3, CFAP57, NRM, SPTAN1, ECHDC1, PTCRA, FBN1, SMNDC1, KRTAP13-2,
RABEP1, ASB15, DPYD, HK3, CHSY1, ZNF182, DHRS4, FHAD1, VWC2L, LCT, FMO4, ELOVL7, CATSPER3, WNK4, PLXNB2, SLC35E2B, CASP2, PPP1R12A, FMOD, PLEKHA4, MCHR1, OR4C45, EXOC3L1, PDPN, ECT2,
C10orf62, TECPR2, PLXNC1, TPGS1, PARVG, OR7C2, COL1A2, SLC30A5, ABCG2, RAB33A, AQP1, SUSD3, CDH26, CST8, RHOD, NRXN1, PLXNA1, CNOT4, TMEM86B, CYTH1, COMMD3, EDNRA, CEP70, KL, GPAT3,
ARID1B, TRPV4, AMIGO2, SCAMP4, PON3, HIPK1, SMPDL3A, PARP12, IBA57, ARC, DMXL1, CD320, MARVELD1, PDCD6, BAG5, SLC22A8, ALDH4A1, CENPP, TXNDC16, PDE4B, LRCOL1, KCNH7, FREY1, CSF1, WNT16,
AURKAIP1, PDIA3, ITCH, NDST4, PROX2, ACTR2, RBM44, PTPMT1, TMEM116, SBK3, SERPINB2, NFKB2, KRT17, TIMP1, TMBIM1, AGXT, RAPGEF4, COX18, ZSCAN5B, ESAM, COL4A1, STX18, CEP41, PCDHA2, ESYT2,
KLRB1, NIPAL2, DSP, CCL28, NLGN3, HEMK1, UBR3, LZIC, ZFP36L2, GPR12, TMEM204, OAT, TAF6L, EFNA4, HMOX1, LOC102288414, F5, LACTB, SEPTIN12, ATOX1, RYR3, TWF2, RFTN2, USP53, TESK1,
GIT1, CIAO2A, SUSD2, DDX50, DNAJB13, BMP6, OCIAD2, CLPS, CFAP418, ATP11C, DESI2, MEIG1, PTPN14, CETN1, ULBP1, LRRK1, JADE2, CD38, DRAM1, PDSS1, TMEM212, ICE2, ZNF382, PTGER1, NDEL1,
TMA16, TSGA13, STRN, NUP43, TP53INP2, SEC63, METTL8, SLA2, KRT80, CFAP54, ATF1, CAMK2B, DOK1, SDC4, AKR1D1, AJUBA, LAMP2, ITM2B, FANCC, ERBB3, CEP126, CLK4, UNC79, TIMP3, CABP5,
BICD1, CHRM1, SOAT1, LCN10, SLC2A12, KCNH2, EEF2KMT, RNF10, GRAMD1A, TRPV2, SRD5A1, CELF2, PRORP, ATF5, ULK4, TBC1D32, BAIAP2L1, LAMP3, PRG2, CNMD, GLTPD2, NSUN7, SLC18A1, ANXA13, RPL11,
YWHAE, ARL13A, C5orf46, PLCB2, YBX1, ODAD1, CNPPD1, FOXD1, ARRDC5, FCHO2, RPRD1B, TSN, AFM, HACD2, UBQLN2, NAAA, GCNT1, GARIN5B, ZNF394, ANKRD9, ZFP41, TXLNA, ECM2, WDFY4, AK7,
SPAG8, MOGAT1, ISCA1, GRIK4, OTOP1, KLRG2, SLC25A34, CTNNA1, TNS2, RAB6B, IGFBP3, COG5, IGFN1, PSME4, DERL1, EXOC6, ATPSCKMT, COL5A2, NPY, ACTN4, MOSPD3, SPG21, ZSWIM7, SLC13A3, ZBED5,
CXCR2, IGFBP5, GPER1, PM20D2, MFAP3, PRPF4, KLF13, HSD17B10, TMEM167B, ANGPTL7, CYB5R4, SERPIND1, NUP93, ZSWIM5, PLEKHH2, CARD19, RGSL1, METTL18, SENP2, MGAT1, OCLN, KIAA0232, CFAP100, AMZ2, SSPN,
L3MBTL3, POLQ, CDK5RAP2, PHC2, SUOX, CCDC127, NUMBL, FOXA1, PYGO1, AGBL2, SESN2, NR4A3, KCNIP2, ZDHHC23, ELOF1, ELL3, SYTL1, NXPE2, EPHX1, CCDC73, PEX11B, TRIM35, ENTPD5, PODN, BMP2K,
CMC2, MYBPC2, RP2, SNX9, C20orf96, KSR1, CHRD, P3H2, ADAM15, MAT1A, LYPD3, COLGALT1, SMIM7, ARPC5L, FHL5, CA7, ISL2, IVD, BCL6, VPS45, EBF2, MOXD1, XRCC2, MRO, VPS16,
SKIDA1, PRDX6, MMUT, NEUROG2, GPR19, KCNJ6, ZBTB11, FRMPD4, KPTN, PREX2, NSF, RHOT2, MYLK, CP, SLC25A40, CRTC3, BCL10, TMEM168, SARS2, XRRA1, TMEM67, ARHGAP45, QSOX2, ATP13A3, RHBDL1,
CSDE1, C2CD4A, EPYC, C6orf15, ADAM7, NCSTN, IFT122, DGKG, SYDE1, RGS1, PHACTR3, PDGFB, MTRF1L, LILRB3, BHLHE23, CTTN, OR2AG1, C5AR2, HOXA6, GSTO2, PAPOLG, MTRFR, KLHL3, BBOF1, KCTD10,
ANKRD52, PHLPP1, MMP21, CCDC187, CLIC4, GON4L, ITPK1, SLAMF1, PGGHG, ALDH3A2, DCSTAMP, MEI4, SLC43A1, TLL2, SLC13A2, MMRN1, NSD3, DDX52, OR1N2, OTOS, FOXF2, CARMIL2, GRXCR1, ZCCHC24, PCGF6,
TSPAN7, PTPRN2, DLX6, ST8SIA3, SMIM23, CPOX, TMEM17

Low expression (149):
- GRM8 (glutamate metabotropic receptor 8)
- EPB42 (erythrocyte membrane protein band 4.2)
- GSR (glutathione-disulfide reductase)
- FGFRL1 (fibroblast growth factor receptor like 1)
- LPAR3 (lysophosphatidic acid receptor 3)
- SKA2 (spindle and kinetochore associated complex subunit 2)
- BACC1 (BPTF associated chromatin complex component 1)
- LCORL (ligand dependent nuclear receptor corepressor like)
- SPDL1 (spindle apparatus coiled-coil protein 1)
- STC1 (stanniocalcin 1)
- ANKIB1 (ankyrin repeat and IBR domain containing 1)
- CDCP1 (CUB domain containing protein 1)
- LOC81691
- SMC6 (structural maintenance of chromosomes 6)
- ZNF471 (zinc finger protein 471)
- PRSS56 (serine protease 56)
- FBRS (fibrosin)
- MAGEA11 (MAGE family member A11)
- CPXCR1 (CPX chromosome region candidate 1)
- ANGPTL2 (angiopoietin like 2)
- MRE11 (MRE11 double strand break repair nuclease)
- GADL1 (GAD like acidic amino acid decarboxylase 1)
- CDYL (chromodomain Y like)
- GHSR (growth hormone secretagogue receptor)
- TBC1D4 (TBC1 domain family member 4)
- LIPE (lipase E, hormone sensitive type)
- ACE2 (angiotensin converting enzyme 2)
- VPS72 (vacuolar protein sorting 72 homolog)
- GABRG1 (gamma-aminobutyric acid type A receptor subunit gamma1)
- PLA2G4B (phospholipase A2 group IVB)
- PPP1R14B (protein phosphatase 1 regulatory inhibitor subunit 14B)
- GPR174 (G protein-coupled receptor 174)
- ZNF174 (zinc finger protein 174)
- HELQ (helicase, POLQ like)
- SBSN (suprabasin)
- EPHA8 (EPH receptor A8)
- PYROXD1 (pyridine nucleotide-disulphide oxidoreductase domain 1)
- EDAR (ectodysplasin A receptor)
- EPM2A (EPM2A glucan phosphatase, laforin)
- MMS22L (MMS22 like, DNA repair protein)
- GAN (gigaxonin)
- NELFB (negative elongation factor complex member B)
- WDHD1 (WD repeat and HMG-box DNA binding protein 1)
- RND1 (Rho family GTPase 1)
- TECTA (tectorin alpha)
- CETN2 (centrin 2)
- ULK1 (unc-51 like autophagy activating kinase 1)
- TRAF4 (TNF receptor associated factor 4)
- CTC1 (CST telomere replication complex component 1)
- ZC3H12D (zinc finger CCCH-type containing 12D)
- CPLANE1 (ciliogenesis and planar polarity effector complex subunit 1)
- BFSP1 (beaded filament structural protein 1)
- GPR88 (G protein-coupled receptor 88)
- SESN3 (sestrin 3)
- ECE2 (endothelin converting enzyme 2)
- TRAF3 (TNF receptor associated factor 3)
- CCR7 (C-C motif chemokine receptor 7)
- ETNK2 (ethanolamine kinase 2)
- BAG2 (BAG cochaperone 2)
- CCDC102A (coiled-coil domain containing 102A)
- BDKRB1 (bradykinin receptor B1)
- NMUR1 (neuromedin U receptor 1)
- OXTR (oxytocin receptor)
- SGSM1 (small G protein signaling modulator 1)
- ZMYM1 (zinc finger MYM-type containing 1)
- PDCD11 (programmed cell death 11)
- PAX8 (paired box 8)
- MDH1B (malate dehydrogenase 1B)
- PDCL (phosducin like)
- PRUNE2 (prune homolog 2 with BCH domain)
- TSSK2 (testis specific serine kinase 2)
- KIF20A (kinesin family member 20A)
- WDR36 (WD repeat domain 36)
- TGM5 (transglutaminase 5)
- GAP43 (growth associated protein 43)
- ADGRE1 (adhesion G protein-coupled receptor E1)
- ITGAX (integrin subunit alpha X)
- DIABLO (diablo IAP-binding mitochondrial protein)
- MYO1F (myosin IF)
- MYL9 (myosin light chain 9)
- AIDA (axin interactor, dorsalization associated)
- ZNF595 (zinc finger protein 595)
- MORC2 (MORC family CW-type zinc finger 2)
- FAM216B (family with sequence similarity 216 member B)
- SH3BP5L (SH3 binding domain protein 5 like)
- TEAD4 (TEA domain transcription factor 4)
- GPR45 (G protein-coupled receptor 45)
- ACADVL (acyl-CoA dehydrogenase very long chain)
- TEX10 (testis expressed 10)
- ACTRT3 (actin related protein T3)
- C3orf62 (chromosome 3 open reading frame 62)
- ECE1 (endothelin converting enzyme 1)
- ADGRF3 (adhesion G protein-coupled receptor F3)
- JMY (junction mediating and regulatory protein, p53 cofactor)
- MRPS18B (mitochondrial ribosomal protein S18B)
- ARHGEF15 (Rho guanine nucleotide exchange factor 15)
- ALKBH4 (alkB homolog 4, lysine demethylase)
- GANC (glucosidase alpha, neutral C)
- TBX15 (T-box transcription factor 15)
- SEC16B (SEC16 homolog B, endoplasmic reticulum export factor)
- SPIRE2 (spire type actin nucleation factor 2)
- CXCR6 (C-X-C motif chemokine receptor 6)
- PRDX2 (peroxiredoxin 2)
- PPME1 (protein phosphatase methylesterase 1)
- ANKRD16 (ankyrin repeat domain 16)
- SCN4A (sodium voltage-gated channel alpha subunit 4)
- MAJIN (membrane anchored junction protein)
- RRAGA (Ras related GTP binding A)
- TRNAU1AP (tRNA selenocysteine 1 associated protein 1)
- DMRT1 (doublesex and mab-3 related transcription factor 1)
- EZR (ezrin)
- CYP4A22 (cytochrome P450 family 4 subfamily A member 22)
- ZYX (zyxin)
- SMAD9 (SMAD family member 9)
- TAS2R39 (taste 2 receptor member 39)
- RMDN2 (regulator of microtubule dynamics 2)
- METRNL (meteorin like, glial cell differentiation regulator)
- CSPG4 (chondroitin sulfate proteoglycan 4)
- NDUFS6 (NADH:ubiquinone oxidoreductase subunit S6)
- MAPK11 (mitogen-activated protein kinase 11)
- C1orf116 (chromosome 1 open reading frame 116)
- CCDC82 (coiled-coil domain containing 82)
- PIGM (phosphatidylinositol glycan anchor biosynthesis class M)
- DYRK1A (dual specificity tyrosine phosphorylation regulated kinase 1A)
- ANKEF1 (ankyrin repeat and EF-hand domain containing 1)
- ZNF275 (zinc finger protein 275)
- DNM3 (dynamin 3)
- CDYL2 (chromodomain Y like 2)
- VWA5B2 (von Willebrand factor A domain containing 5B2)
- HTR7 (5-hydroxytryptamine receptor 7)
- ENSA (endosulfine alpha)
- PROKR2 (prokineticin receptor 2)
- MAP6 (microtubule associated protein 6)
- NYNRIN (NYN domain and retroviral integrase containing)
- CHN2 (chimerin 2)
- NFS1 (NFS1 cysteine desulfurase)
- ODAD3 (outer dynein arm docking complex subunit 3)
- LCOR (ligand dependent nuclear receptor corepressor)
- KDM5D (lysine demethylase 5D)
- SCRIB (scribble planar cell polarity protein)
- PCDHB12 (protocadherin beta 12)
- ATP6V0C (ATPase H+ transporting V0 subunit c)
- MICAL3 (microtubule associated monooxygenase, calponin and LIM domain containing 3)
- PCSK1N (proprotein convertase subtilisin/kexin type 1 inhibitor)
- TRPV6 (transient receptor potential cation channel subfamily V member 6)
- SELENOO (selenoprotein O)
- PHTF1 (putative homeodomain transcription factor 1)
- POLR3GL (RNA polymerase III subunit GL)
- GPSM1 (G protein signaling modulator 1)
